Organism: Homo sapiens
Source: Enrichr library Rare Diseases AutoRIF ARCHS4 Predictions
Set type: genes associated with a disease
Resource: https://amp.pharm.mssm.edu/geneshot/

Genes (200):
ADISSP ADRM1 AHCY ANAPC11 APRT ARMC6 ATAD3A ATIC ATP5F1B ATP5MC1 AURKAIP1 AURKB BANF1 C1QBP CCDC124 CCDC137 CCDC86 CCT3 CCT4 CCT5 CCT6A CCT7 CD320 CDC20 CDC25A
CDC6 CDCA5 CHCHD2 CKS1B COA4 COX5A COX6A1 CTPS1 CYC1 DCTPP1 DDT DTYMK DYNC2I2 EBNA1BP2 EIF3I EIF4EBP1 EIF5A EIF6 FARSA FBL FEN1 GADD45GIP1 GINS2 GMNN GOT2
GPATCH4 GPS1 GRWD1 HNRNPAB HNRNPC HNRNPF HNRNPM HSD17B10 HSPD1 IFRD2 ILF2 IMPDH2 IPO4 LDHB LSM4 LSM7 MAD2L2 MCM2 MCM3 MCM4 MCM5 MCM7 MDH2 MIF MRPL11
MRPL12 MRPL14 MRPL20 MRPL21 MRPL28 MRPL37 MRPL38 MRPL4 MRPL51 MRPS15 MRPS2 MRPS24 MRPS34 MRPS7 MRTO4 MTFP1 MTHFD1 MYBL2 NAA10 NDUFAB1 NDUFS6 NDUFS8 NHP2 NME1 NME2
NME4 NTHL1 NUDC PA2G4 PAICS PARK7 PARP1 PDCD5 PES1 PGAM1 PHB1 PKMYT1 PLK1 POC1A POLD2 POLR2E POLR2F POP7 PPIA PPM1G PPP4C PRDX1 PRELID1 PRMT1 PRMT5
PRPS1 PSMA7 PSMB1 PSMB2 PSMB6 PSMB7 PSMC3 PSMC5 PSMD4 PSMD8 PSME3 PSMG1 PTBP1 PUF60 PYCR1 RAN RANBP1 RCC1 RFC2 RNASEH2A RNPS1 RPL8 RPS10 RPS15 RRP9
RRS1 RUVBL1 RUVBL2 SAE1 SIGMAR1 SIVA1 SLC39A1 SLIRP SMARCB1 SNRNP25 SNRPA SNRPA1 SNRPB SNRPC SNRPD2 SNRPD3 SNU13 SRM SSBP1 SSRP1 STIP1 STOML2 STRA13 TCOF1 THOC3
TIMCC TIMM13 TIMM23 TK1 TMEM147 TOMM22 TOMM40 TOMM5 TRAP1 TRIM28 TRIP13 TRMT112 TSR1 TUBG1 TUFM TYMS UBE2S UNG UQCRFS1 UQCRH WDR18 WDR5 WDR77 XRCC6 ZWINT

Set: Cerebrocostomandibular-like syndrome
